MP_MOTOR_NEURON_DEGENERATION
Mus musculus, MSigDB 2026.2.Mm, Mammalian Phenotype Ontology

retrogressive impairment of function or destruction of the cells that innervate an effector (muscle or glandular) tissue and are responsible for transmission of motor impulses

Exact source: MP:0000938

Members (41):
- Anxa11 (annexin A11)
- Apaf1 (apoptotic peptidase activating factor 1)
- Ar (androgen receptor)
- Atcay (ATCAY kinesin light chain interacting caytaxin)
- Atp8a2 (ATPase, aminophospholipid transporter-like, class I, type 8A, member 2)
- Bcl2 (B cell leukemia/lymphoma 2)
- Cln8 (CLN8 transmembrane ER and ERGIC protein)
- Clp1 (CLP1, cleavage and polyadenylation factor I subunit)
- Cntf (ciliary neurotrophic factor)
- Col25a1 (collagen, type XXV, alpha 1)
- Ctf1 (cardiotrophin 1)
- Dctn1 (dynactin 1)
- Dync1h1 (dynein cytoplasmic 1 heavy chain 1)
- Eef1a2 (eukaryotic translation elongation factor 1 alpha 2)
- Erbb3 (erb-b2 receptor tyrosine kinase 3)
- Fus (fused in sarcoma)
- Gdap1 (ganglioside-induced differentiation-associated-protein 1)
- Gigyf2 (GRB10 interacting GYF protein 2)
- Gphn (gephyrin)
- Htra2 (HtrA serine peptidase 2)
- Ighmbp2 (immunoglobulin mu DNA binding protein 2)
- Ltn1 (listerin E3 ubiquitin protein ligase 1)
- Mapt (microtubule-associated protein tau)
- Mdga2 (MAM domain containing glycosylphosphatidylinositol anchor 2)
- Pcdha9 (protocadherin alpha 9)
- Sacs (sacsin)
- Scyl1 (SCY1-like 1 (S. cerevisiae))
- Setx (senataxin)
- Sod1 (superoxide dismutase 1, soluble)
- Sox10 (SRY (sex determining region Y)-box 10)
- Sox2 (SRY (sex determining region Y)-box 2)
- Spg11 (SPG11, spatacsin vesicle trafficking associated)
- Tardbp (TAR DNA binding protein)
- Tbce (tubulin-specific chaperone E)
- Trpv4 (transient receptor potential cation channel, subfamily V, member 4)
- Uchl1 (ubiquitin carboxy-terminal hydrolase L1)
- Vcp (valosin containing protein)
- Vegfa (vascular endothelial growth factor A)
- Vps54 (VPS54 GARP complex subunit)
- Zfp106 (zinc finger protein 106)
- Zfyve26 (zinc finger, FYVE domain containing 26)
